Organism: Gallus gallus
Source: Gene Ontology annotations
Aspect: biological process
Evidence codes: IBA biological aspect of ancestor

Genes annotated directly (1):
- KIF26B (kinesin family member 26B): involved in, IBA

GO term: ureteric bud invasion
The process in which the ureteric bud grows along its axis and contributes to the formation of the metanephros.
Identifier: GO:0072092
Parent terms: is a developmental growth involved in morphogenesis; part of ureteric bud elongation; part of metanephric renal vesicle formation
